Organism: Homo sapiens
Source: miEAA, NPInter mature

microRNAs (1):
- hsa-miR-370-3p

microRNA set: NONHSAG054653
